ZEB1 (zinc finger E-box binding homeobox 1)
Homo sapiens, ChEA3 tissue library, innate immunity

Content: genes co-expressed with the factor in samples of this tissue

Co-expressed genes (300):
ADGRL2, MYH10, DZIP1, MCC, ABI2, MYEF2, TENM3, MID1, MPDZ, EFNB2, ANK2, SGCB, CCDC102B, FZD3, MMP16, PNMA2, LRRC4C, ROBO1, SPTBN1, TJP1, SEMA6A, ZNF532, NRCAM, FMN2, GLI3,
ST8SIA1, PCDHB2, MAGI1, MAP1B, PCDH7, PRSS12, ZIC4, COL4A5, ENAH, DDAH1, KIAA1549, FNBP1L, GRIA3, JAM2, DAB1, FRAS1, MAP2, TMEM200C, BICD1, MAP6, DPP10, SCN3A, DACH1, PGAP1, SCRN1,
MAPK10, ZNF423, ADGRB3, SMARCA1, TENM2, PTPRZ1, FAT1, RP3-403A15.5, KIAA1549L, SOX9, PARD3B, DLG5, PCDHGB6, RUFY3, SERTAD4, C14orf132, WASF3, CPLX2, PCDHB10, SLC35F1, ARHGEF25, SYT11, MN1, AFDN, GPRASP1,
NMNAT2, ANKRD50, GRIA1, PREX2, CDH2, RBFOX2, DBN1, NOS1AP, KIF5C, IGDCC4, MEGF10, PLXNA2, CDC42BPA, ASXL3, ERBB4, DCLK2, PAX3, NFASC, AFAP1, CBX1, CAP2, MBOAT2, EPB41L4B, FAM171B, NCKAP1,
PCDHB5, PTPRD, PPP1R9A, LRRN3, ENOX1, FRRS1L, NOVA2, ARL10, GPRASP2, PNMA8A, NLGN4X, FAT3, YES1, IRS1, SV2A, PLS3, CSRNP3, FHOD3, SRGAP3, SDK1, CADM4, KIF3A, POU3F2, PEG3, NCAM2,
ADGRL3, YAP1, SGCE, TCAF1, PDZRN3, SMARCC2, KIF5A, ZNF711, TSPYL4, AP2B1, PCDHGB7, PAM, TMEFF2, POU3F4, NR2F2, CNN3, ADCY1, MAGI3, TRIM2, GRID2, IL17RD, ST8SIA2, DPYSL5, KIF1A, GRIA4,
ZNF521, GPR161, PCDHA6, ZFYVE9, CFDP1, CACHD1, CASTOR3P, SEPTIN11, DENND2A, CTNND2, ZIC3, MEX3A, NFIX, WNT3, ZIC1, NINL, RAB6B, DCLK1, SYT1, WWTR1, FAM171A1, ZNF536, SALL2, LRP6, ZFHX4,
PTPN21, PFN2, PON2, NAP1L3, RND2, DYNC1LI2, PRRC2B, CLIP3, ELMOD1, AMOTL1, PTPRG, ANTXR1, CXADR, CNTN4, ARK2C, RCN1, PCDH10, NBEA, BCL9, SLAIN1, THSD7A, TENM4, TUSC3, POU3F3, RCN2,
ZNF608, TP53BP1, FAT4, MAP9, PDE1C, PIP4K2B, NAP1L1, TMEM132C, CELSR2, MTCL1, CRB2, AGAP1, WNK3, CNTNAP2, FLRT3, PODXL, ADGRA3, PGAP4, NES, VANGL2, TMEM178B, MOXD1, CAMK4, PTPRF, JAM3,
GOLGA2P10, TTC3, CLVS2, TMEFF1, DNALI1, BSN, STOX2, TSPAN6, CACNG4, PARD3, CACNA2D1, COL11A1, NDFIP1, KIF3C, NEO1, CASD1, LRCH2, USP22, VGLL3, APP, ELAVL2, SHROOM3, CRMP1, FIBIN, TMEM47,
CASC3, TEAD1, CASK, PTPN11, SEPTIN3, FIGN, COL1A2, GPM6B, LRRC55, SOX11, CHL1, TOX3, RFX3, SLC8A3, ARHGAP21, DCX, FEZ1, KLF12, LRRTM2, FBXO11, KCTD3, FKBP9, PYGO1, PAK3, AUTS2,
NLGN3, CNTN1, PSIP1, CBX5, ROBO2, DENND5B, HTATSF1, MSL1, LAMA2, TMTC4, WNT7A, CNTN2, DCC, PABPC5, KAZN, LRATD1, NUDT3, ABAT, SCHIP1, PRICKLE2, CPE, AKT3, MORN4, TAGLN3, KIF1B
